NAA30 (Homo sapiens): relations recorded in curated interaction databases

NAA30 interacts with ACTA2 (BioGRID) [PMID 33961781]; ATP12A (BioGRID) [PMID 33961781]; ATP1A3 (BioGRID) [PMID 33961781]; BTF3 (BioGRID) [PMID 33961781]; C1orf35 (BioGRID) [PMID 33961781]; CCDC28B (BioGRID) [PMID 33961781]; CD2BP2 (IntAct/BioGRID) [PMID 28514442, 28561026, 33961781]; DUSP19 (BioGRID) [PMID 27432908]; EPB41L5 (BioGRID) [PMID 33961781]; HARS2 (BioGRID) [PMID 33961781]; ISYNA1 (BioGRID) [PMID 33961781]; MAP4K2 (BioGRID) [PMID 33961781]; NAA35 (IntAct/BioGRID) [PMID 19398576, 33961781]; NAA38 (IntAct/BioGRID) [PMID 19398576, 33961781]; NARS2 (BioGRID) [PMID 33961781]; NBR1 (BioGRID) [PMID 33545068]; NKIRAS1 (BioGRID) [PMID 33961781]; PRKN (BioGRID) [PMID 35256949]; RLIM (BioGRID) [PMID 33961781]; RPL26 (IntAct) [PMID 19398576]; RTKN (BioGRID) [PMID 33961781]; STAU1 (BioGRID) [PMID 36232890]; TUBA1A (BioGRID) [PMID 33961781]; TUBB8 (BioGRID) [PMID 33961781]; VPS33B (BioGRID) [PMID 29778605].
NAA30 interacts with WDTC1 (BioGRID) [PMID 33961781].
NAA30 is in a complex with NAA35 (IntAct) [PMID 14681455, 19398576, 36638802]; NAA38 (IntAct) [PMID 14681455, 19398576, 36638802].